Organism: Homo sapiens
Source: DrugCentral

Targets (6):
- ACP3 (acid phosphatase 3): pGI50 7; enzyme
- MDM2 (MDM2 proto-oncogene): pIC50 7.7; nuclear other
- POLA1 (DNA polymerase alpha 1, catalytic subunit): inhibitor; mechanism of action; enzyme
- POLB (DNA polymerase beta): enzyme
- POLD1 (DNA polymerase delta 1, catalytic subunit): inhibitor; mechanism of action; enzyme
- POLE (DNA polymerase epsilon, catalytic subunit): inhibitor; mechanism of action; enzyme

Compound: cytarabine
